microRNA: rno-miR-337-3p
Species: Rattus norvegicus
Database: miRDB v6.0
Method: targets predicted by MirTarget, scored from 50 to 100; a score above 80 is most likely real

Predicted targets, score 80 to 90 (29):
- Esrp1 (epithelial splicing regulatory protein 1)
- Sdc3 (syndecan 3)
- Tmem260 (transmembrane protein 260)
- Ybx1 (Y box binding protein 1)
- Cecr2 (CECR2, histone acetyl-lysine reader)
- Timm29 (translocase of inner mitochondrial membrane 29)
- Eed (embryonic ectoderm development)
- Grip1 (glutamate receptor interacting protein 1)
- Ywhab (tyrosine 3-monooxygenase/tryptophan 5-monooxygenase activation protein, beta)
- Reep1 (receptor accessory protein 1)
- Ina (internexin neuronal intermediate filament protein, alpha)
- Slc22a25 (solute carrier family 22, member 25)
- Reep3 (receptor accessory protein 3)
- Mal2 (mal, T-cell differentiation protein 2)
- Dvl1 (dishevelled segment polarity protein 1)
- Cep120 (centrosomal protein 120)
- Elapor2 (endosome-lysosome associated apoptosis and autophagy regulator family member 2)
- Ccdc152 (coiled-coil domain containing 152)
- Vcl (vinculin)
- Zdhhc17 (zDHHC palmitoyltransferase 17)
- Nek2 (NIMA-related kinase 2)
- Hycc2 (hyccin PI4KA lipid kinase complex subunit 2)
- Stmn4 (stathmin 4)
- Ngfr (nerve growth factor receptor)
- Sec63 (SEC63 protein translocation regulator)
- Slc49a4 (solute carrier family 49 member 4)
- Stat5a (signal transducer and activator of transcription 5A)
- Aadac (arylacetamide deacetylase)
- Rsbn1l (round spermatid basic protein 1-like)

Predicted targets, score 90 to 100 (12):
Acin1, Cnot4, Cyp4v3, Exosc9, Nlk, Ntaq1, Prp15, Pygo2, Timm8a1, Tmem59, Tnrc6b, Wdr6
